Organism: Homo sapiens
Source: Harmonizome
curated annotations of genes with biological processes

## wnt signaling pathway involved in wound healing, spreading of epidermal cells
The series of molecular signals initiated by binding of Wnt protein to a frizzled family receptor on the surface of a cell in the epidermis that contributes to the migration of an epidermal cell along or through a wound gap to reestablish a continuous epidermis. (Gene Ontology, GO_0035659)
Genes: WNT7A

## positive regulation of myeloid dendritic cell activation
Any process that stimulates, induces or increases the rate of myeloid dendritic cell activation. (Gene Ontology, GO_0030887)
Genes: CD2

## positive regulation of adrenergic receptor signaling pathway
Any process that activates or increases the frequency, rate or extent of the adrenergic receptor protein signaling pathway. An adrenergic receptor signaling pathway is the series of molecular signals generated as a consequence of an adrenergic receptor binding to one of its physiological ligands. (Gene Ontology, GO_0071879)
Genes: ARRDC3, GSK3A, NOS1

## regulation of metanephric glomerular mesangial cell proliferation
Any process that modulates the frequency, rate or extent of metanephric glomerular mesangial cell proliferation. (Gene Ontology, GO_0072301)
Genes: EGR1, WT1

## negative regulation of production of mirnas involved in gene silencing by mirna
Genes: BCDIN3D

## smoothened signaling pathway involved in spinal cord motor neuron cell fate specification
The series of molecular signals initiated by binding of a ligand to the transmembrane receptor smoothened in a precursor cell in the spinal cord that contributes to the process of a precursor cell becoming capable of differentiating autonomously into a motor neuron in an environment that is neutral with respect to the developmental pathway. (Gene Ontology, GO_0021776)
Genes: GLI2, GLI3, SUFU

## entry of symbiont into host cell by promotion of host phagocytosis
The invasion by an organism of a cell of its host organism by utilizing the host phagocytosis mechanism. The host is defined as the larger of the organisms involved in a symbiotic interaction. (Gene Ontology, GO_0052066)
Genes: ITGAV

## negative regulation of molecular function in other organism
Any process in which an organism stops, prevents or reduces the frequency, rate or extent of the function of proteins in a second organism. (Gene Ontology, GO_0044362)
Genes: APCS, PTX3

## cerebral cortex tangential migration using cell-axon interactions
The movement of cerebral cortex neuronal precursors tangentially through the cortex using interaction of the migrating cells with axons of other neurons. (Gene Ontology, GO_0021824)
Genes: NRP1, SEMA3A

## negative regulation of presynaptic membrane organization
Any process that stops, prevents or reduces the frequency, rate or extent of presynaptic membrane organization. (Gene Ontology, GO_1901630)
Genes: APOE, PTEN

## regulation of gluconeogenesis involved in cellular glucose homeostasis
Any process that modulates the frequency, rate or extent of gluconeogenesis as an integral part of cellular glucose homeostasis. (Gene Ontology, GO_0090526)
Genes: OGT, RANBP2, SESN2

## regulation of smoothened signaling pathway involved in dorsal/ventral neural tube patterning
Any process that modulates the frequency, rate or extent of smoothened signaling pathway involved in dorsal/ventral neural tube patterning. (Gene Ontology, GO_1901620)
Genes: GPR161, PRKACA, PRKACB, SUFU, IFT54, TULP3

## positive regulation of glial cell line-derived neurotrophic factor secretion
Any process that activates or increases the frequency, rate or extent of glial cell line-derived neurotrophic factor secretion. (Gene Ontology, GO_1900168)
Genes: CD34, DRD2

## receptor-mediated endocytosis of low-density lipoprotein particle involved in cholesterol transport
A receptor-mediated endocytosis process that results in the uptake of low-density lipoprotein by cells. (Gene Ontology, GO_0090118)
Genes: LDLRAP1, LRP6

## positive regulation of autophagic vacuole assembly
Any process that activates or increases the frequency, rate or extent of autophagic vacuole assembly. (Gene Ontology, GO_2000786)
Genes: ELAPOR1, RALB

## positive regulation of sulfur amino acid metabolic process
Any process that activates or increases the frequency, rate or extent of the chemical reactions and pathways involving sulfur amino acids. (Gene Ontology, GO_0031337)
Genes: COMT

## acute inflammatory response to antigenic stimulus
An acute inflammatory response to an antigenic stimulus. An acute inflammatory response occurs within a matter of minutes or hours, and either resolves within a few days or becomes a chronic inflammatory response. (Gene Ontology, GO_0002438)
Genes: CXCR2, ELANE, GATA3, ICAM1, NPFF, OPRM1

## mesenchymal cell differentiation involved in lung development
The process in which a relatively unspecialized cell acquires specialized features of a mesenchymal cell of the lung. A mesenchymal cell is a loosely associated cell that is part of the connective tissue in an organism. Mesenchymal cells give rise to more mature connective tissue cell types. (Gene Ontology, GO_0060915)
Genes: FGF10, FGFR2

## regulation of t cell activation via t cell receptor contact with antigen bound to mhc molecule on antigen presenting cell
Any process that modulates the frequency, rate or extent of T cell activation via T cell receptor contact with antigen bound to MHC molecule on antigen presenting cell. (Gene Ontology, GO_2001188)
Genes: HLA-DMB, LGALS3, LILRB1

## nuclear fragmentation involved in apoptotic nuclear change
The breakdown of the nucleus into small membrane-bounded compartments, or blebs, each of which contain compacted DNA. (Gene Ontology, GO_0030264)
Genes: GPER1, TARDBP

## adenylate cyclase-inhibiting dopamine receptor signaling pathway
The series of molecular signals generated as a consequence of a dopamine receptor binding to its physiological ligand, where the pathway proceeds with inhibition of adenylyl cyclase and a subsequent decrease in the concentration of cyclic AMP (cAMP). (Gene Ontology, GO_0007195)
Genes: ADCY5, DRD2, DRD3, DRD4, FLNA

## negative regulation of mesenchymal to epithelial transition involved in metanephros morphogenesis
Any process that decreases the rate, frequency or extent of the transition where a mesenchymal cell establishes apical/basolateral polarity,forms intercellular adhesive junctions, synthesizes basement membrane components and becomes an epithelial cell that will contribute to the shaping of the metanephros. (Gene Ontology, GO_0003340)
Genes: CITED1, IFNG, STAT1

## positive regulation of wound healing, spreading of epidermal cells
Any process that activates or increases the frequency, rate or extent of wound healing, spreading of epidermal cells. (Gene Ontology, GO_1903691)
Genes: RREB1

## inactivation of mapk activity involved in osmosensory signaling pathway
Any process that terminates the activity of the active enzyme MAP kinase during osmolarity sensing. (Gene Ontology, GO_0000173)
Genes: MBIP

## negative regulation of apoptotic process involved in metanephric collecting duct development
Any process that stops, prevents or reduces the frequency, rate or extent of apoptotic process involved in metanephric collecting duct development. (Gene Ontology, GO_1900215)
Genes: PAX2, PAX8

## activation of mapk activity by adrenergic receptor signaling pathway
The series of molecular signals generated as a consequence of an adrenergic receptor binding to its physiological ligand, followed by the activation of a MAP kinase. (Gene Ontology, GO_0071883)
Genes: ADRA2A, ADRA2B, ADRA2C

## locomotion involved in locomotory behavior
Self-propelled movement of a cell or organism from one location to another in a behavioral context; the aspect of locomotory behavior having to do with movement. (Gene Ontology, GO_0031987)
Genes: CLN6, FZD4, GPR37, MYO5A, PPP3CB, RCAN2

## negative regulation of late endosome to lysosome transport
Any process that stops, prevents or reduces the frequency, rate or extent of late endosome to lysosome transport. (Gene Ontology, GO_1902823)
Genes: LRRK2, VPS35

## negative regulation of cardiac muscle adaptation
Any process that decreases the rate, extent or frequency of the process in which cardiac muscle adapts, with consequent modifications to structural and/or functional phenotypes, in response to a stimulus. Stimuli include contractile activity, loading conditions, substrate supply, and environmental factors. (Gene Ontology, GO_0010616)
Genes: ATP2B4, OGA

## negative regulation of transcription involved in g1/s transition of mitotic cell cycle
Any process that stop, prevents or decreases transcription as part of the G1/S transition of the mitotic cell cycle. (Gene Ontology, GO_0071930)
Genes: E2F1, E2F7, RB1


Collection: GO Biological Process Annotations
